# ligase activity

Organism: Dictyostelium discoideum
Source: Gene Ontology annotations
Aspect: molecular function
Evidence codes: IEA electronic annotation

Catalysis of the joining of two molecules, or two groups within a single molecule, using the energy from the hydrolysis of ATP, a similar triphosphate, or a pH gradient.

Genes annotated directly: enables, IEA (24):
- accA (acetyl-CoA carboxylase)
- DDB_G0271726 (hypothetical protein)
- DDB_G0274897 (hypothetical protein)
- DDB_G0278903 (hypothetical protein)
- DDB_G0279561 (AMP-dependent synthetase and ligase domain-containing protein)
- DDB_G0280091 (hypothetical protein)
- DDB_G0280347 (ubiquitin-conjugating enzyme E2)
- DDB_G0281369 (hypothetical protein)
- DDB_G0281541 (hypothetical protein)
- DDB_G0281833 (hypothetical protein)
- DDB_G0282783 (hypothetical protein)
- DDB_G0287153 (hypothetical protein)
- DDB_G0288345 (hypothetical protein)
- DDB_G0288381 (hypothetical protein)
- DDB_G0288697 (hypothetical protein)
- DDB_G0290547 (hypothetical protein)
- DDB_G0290629 (hypothetical protein)
- DDB_G0291199 (hypothetical protein)
- gatB (glutamyl-tRNA amidotransferase B subunit)
- gshB (glutathione synthase)
- maspS (aspartate-tRNA ligase)
- mccB (3-methylcrotonyl-CoA:carbon dioxide ligase beta subunit)
- pccB (propanoyl-CoA:carbon dioxide ligase beta subunit)
- ubcC (ubiquitin-conjugating enzyme E2)

Further genes annotated to more specific terms (135):
- 4cl1 (4-coumarate-CoA ligase)
- 4cl2 (4-coumarate-CoA ligase)
- 4cl3 (4-coumarate-CoA ligase)
- acsA (acetyl-CoA ligase)
- alaS (alanine-tRNA ligase)
- argS1 (arginine-tRNA ligase)
- argS2 (arginine-tRNA ligase)
- aslA-1 (hypothetical protein)
- aslB (hypothetical protein)
- aslC-1 (hypothetical protein)
- aslC-2 (hypothetical protein)
- aslD-1 (hypothetical protein)
- aslD-2 (hypothetical protein)
- aslE (hypothetical protein)
- aslF (hypothetical protein)
- aslG-1 (hypothetical protein)
- aslG-2 (hypothetical protein)
- aslH (hypothetical protein)
- aslI-1 (hypothetical protein)
- aslI-2 (hypothetical protein)
- aslJ-1 (hypothetical protein)
- aslJ-2 (hypothetical protein)
- aslK-1 (hypothetical protein)
- aslK-2 (hypothetical protein)
- aslL-1 (hypothetical protein)
- aslL-2 (hypothetical protein)
- aslM (AMP-dependent synthetase and ligase domain-containing protein)
- aslN (AMP-dependent synthetase and ligase domain-containing protein)
- aslO-1 (hypothetical protein)
- aslO-2 (hypothetical protein)
- asnB (asparagine synthetase)
- asns (asparagine synthetase)
- asnS1 (asparagine-tRNA ligase)
- asnS2 (asparagine-tRNA ligase)
- aspS1 (aspartate-tRNA ligase)
- aspS2 (aspartate-tRNA ligase)
- atg7 (E1-like enzyme family protein)
- atp1
- atp5b (ATP synthase beta chain, mitochondrial)
- atp5C1 (ATP synthase gamma chain)
- atp5D (ATP synthase F1 delta)
- atp5e (ATP synthase epsilon chain, mitochondrial)
- atp5O (mitochondrial F1 complex ATP synthase, O subunit)
- atp6
- ctps (CTP synthase)
- cysS (cysteine-tRNA ligase)
- DDB_G0268496 (hypothetical protein)
- DDB_G0269294 (hypothetical protein)
- DDB_G0270106 (hypothetical protein)
- DDB_G0276321 (AMP-dependent synthetase and ligase domain-containing protein)
- DDB_G0276337 (AMP-dependent synthetase and ligase domain-containing protein)
- DDB_G0277047 (hypothetical protein)
- DDB_G0278083 (hypothetical protein)
- DDB_G0278373 (DUF71, ATP-binding region-containing protein)
- DDB_G0278481 (UPF0027 family protein)
- DDB_G0282299 (BRCT domain-containing protein)
- DDB_G0282611 (phosphopantothenatecysteine ligase)
- DDB_G0284963 (hypothetical protein)
- DDB_G0286821 (hypothetical protein)
- DDB_G0287107 (hypothetical protein)
- DDB_G0287389 (hypothetical protein)
- DDB_G0288001 (hypothetical protein)
- DDB_G0289539 (hypothetical protein)
- DDB_G0291872 (PARP-type zinc finger-containing protein)
- DDB_G0293548 (hypothetical protein)
- DDB_G0294004 (hypothetical protein)
- fcsA (fatty acyl-CoA synthetase)
- fcsB (fatty acyl-CoA synthetase)
- folC (folylpolyglutamate synthase)
- fthS (formate-dihydrofolate ligase)
- gatA (glutamyl-tRNA amidotransferase A subunit)
- gatC (glutamyl-tRNA amidotransferase C subunit)
- gcsA (gamma glutamylcysteine synthetase)
- glnA1 (glutamate-ammonia ligase)
- glnA2 (glutamine synthetase type I)
- glnA3 (glutamate-ammonia ligase)
- glnS (glutamine-tRNA ligase)
- gluS (glutamate-tRNA ligase)
- glyS (glycine-tRNA ligase)
- guaA (GMP synthetase)
- hisS (histidine-tRNA ligase)
- hlcs1 (biotin--[acetyl-CoA-carboxylase] ligase 1)
- hlcs2 (biotin--[acetyl-CoA-carboxylase] ligase 2)
- hlcs3 (biotin--[acetyl-CoA-carboxylase] ligase 3)
- ileS (isoleucine-tRNA ligase)
- leuS (leucine-tRNA ligase)
- lig1 (DNA ligase I)
- lig3 (BRCT domain-containing protein)
- lig4 (BRCT domain-containing protein)
- lysS (lysine-tRNA ligase)
- malaS (alanine-tRNA ligase)
- mccA (3-methylcrotonyl-CoA:carbon dioxide ligase alpha subunit)
- mcysS (cysteine-tRNA ligase)
- metS (methionine-tRNA ligase)
- mgluS (glutamate-tRNA ligase)
- mhisS (histidine-tRNA ligase)
- mileS (isoleucine-tRNA ligase)
- mleuS (leucine-tRNA ligase)
- mlysS (leucyl-tRNA synthetase)
- mmetS (methionine-tRNA ligase)
- mocs3 (molybdenum cofactor synthesis 3)
- mpheS (phenylalanine-tRNA ligase)
- mproS (proline-tRNA ligase)
- mserS (serine-tRNA ligase)
- mtrpS (tryptophan-tRNA ligase)
- mtyrS (tyrosine-tRNA ligase)
- nadsyn1 (NAD+ synthase)
- nae1 (NEDD8-activating enzyme E1 regulatory subunit)
- naprt (nicotinate phosphoribosyltransferase-like protein)
- panC (pantoate-beta-alanine ligase)
- pccA (propanoyl-CoA:carbon dioxide ligase alpha subunit)
- pheSA (phenylalanine-tRNA ligase, alpha subunit)
- pheSB (phenylalanine-tRNA ligase, beta subunit)
- proS (proline-tRNA ligase)
- purA (adenylosuccinate synthetase)
- purC/E (phosphoribosylaminoimidazole carboxylase)
- purD (phosphoribosylamine-glycine ligase)
- purL (phosphoribosylformylglycinamide synthase)
- pyr1-3 (aspartate carbamoyltransferase)
- rtc1 (RNA 3'-terminal phosphate cyclase)
- sae1 (sumo-activating enzyme subunit 1)
- scsA (GTP-specific succinyl-CoA synthetase alpha subunit)
- scsB (GTP-specific succinyl-CoA synthetase beta subunit)
- scsC (ATP-specific succinyl-CoA synthetase beta subunit)
- serS (serine-tRNA ligase)
- thrS1 (threonine-tRNA ligase)
- thrS2 (threonine-tRNA ligase)
- trpS (tryptophan-tRNA ligase)
- tyrS (tyrosine-tRNA ligase)
- uae1 (ubiquitin activating enzyme E1)
- uba2 (sumo-activating enzyme subunit 2)
- uba5 (E1-like enzyme family protein)
- ube1c (NEDD8-activating enzyme E1 catalytic subunit)
- valS1 (valine-tRNA ligase)
- valS2 (valine-tRNA ligase)

Identifier: GO:0016874
Synonyms: synthetase activity
Parent terms: is a catalytic activity
Child terms with annotated genes: ligase activity, forming carbon-oxygen bonds (40); ligase activity, forming carbon-sulfur bonds (50); ligase activity, forming carbon-nitrogen bonds (36); ligase activity, forming carbon-carbon bonds (5); ligase activity, forming phosphoric ester bonds (7); proton-transporting ATP synthase activity, rotational mechanism (7); ligase activity, forming nitrogen-metal bonds (1)
